Gene list: Inh L1-6 Lamp5 Aard (id:295)
Species: Homo sapiens
Database: Enrichr library HuBMAP ASCT plus B augmented w RNAseq Coexpression
Set type: marker genes of a cell type
Resource: https://hubmapconsortium.github.io/ccf-asct-reporter/

Genes (100):
- ADAMTS9 (ADAM metallopeptidase with thrombospondin type 1 motif 9)
- ADCY6 (adenylate cyclase 6)
- ADGRL2 (adhesion G protein-coupled receptor L2)
- AKAP12 (A-kinase anchoring protein 12)
- ALDH7A1 (aldehyde dehydrogenase 7 family member A1)
- ANGPTL2 (angiopoietin like 2)
- ANK2 (ankyrin 2)
- ANTXR1 (ANTXR cell adhesion molecule 1)
- CACNA2D1 (calcium voltage-gated channel auxiliary subunit alpha2delta 1)
- CADPS2 (calcium dependent secretion activator 2)
- CDC42BPA (CDC42 binding protein kinase alpha)
- CDH11 (cadherin 11)
- CNN3 (calponin 3)
- COL14A1 (collagen type XIV alpha 1 chain)
- COL4A1 (collagen type IV alpha 1 chain)
- COL4A2 (collagen type IV alpha 2 chain)
- COL5A2 (collagen type V alpha 2 chain)
- CPE (carboxypeptidase E)
- DDAH1 (dimethylarginine dimethylaminohydrolase 1)
- DLC1 (DLC1 Rho GTPase activating protein)
- DOCK1 (dedicator of cytokinesis 1)
- DPYSL3 (dihydropyrimidinase like 3)
- DST (dystonin)
- DZIP1 (DAZ interacting zinc finger protein 1)
- EDIL3 (EGF like and discoidin domains 3)
- EDNRA (endothelin receptor type A)
- ENAH (ENAH actin regulator)
- ETV1 (ETS variant transcription factor 1)
- FAM13C (family with sequence similarity 13 member C)
- FARP1 (FERM, ARH/RhoGEF and pleckstrin domain protein 1)
- FAT1 (FAT atypical cadherin 1)
- FAT4 (FAT atypical cadherin 4)
- FBXL7 (F-box and leucine rich repeat protein 7)
- FERMT2 (FERM domain containing kindlin 2)
- FIGN (fidgetin, microtubule severing factor)
- FREM1 (FRAS1 related extracellular matrix 1)
- FRZB (frizzled related protein)
- FSTL1 (follistatin like 1)
- FZD4 (frizzled class receptor 4)
- GJA1 (gap junction protein alpha 1)
- GPC6 (glypican 6)
- ID4 (inhibitor of DNA binding 4)
- IGFBP5 (insulin like growth factor binding protein 5)
- ITSN1 (intersectin 1)
- KCNT2 (potassium sodium-activated channel subfamily T member 2)
- KDR (kinase insert domain receptor)
- LAMB1 (laminin subunit beta 1)
- LCA5 (lebercilin LCA5)
- LIFR (LIF receptor subunit alpha)
- LRCH2 (leucine rich repeats and calponin homology domain containing 2)
- LRP4 (LDL receptor related protein 4)
- MAGI1 (membrane associated guanylate kinase, WW and PDZ domain containing 1)
- MAP1B (microtubule associated protein 1B)
- MID1 (midline 1)
- MMP16 (matrix metallopeptidase 16)
- MMP2 (matrix metallopeptidase 2)
- MPDZ (multiple PDZ domain crumbs cell polarity complex component)
- NAV2 (neuron navigator 2)
- NCKAP1 (NCK associated protein 1)
- NES (nestin)
- NLGN1 (neuroligin 1)
- OBSL1 (obscurin like cytoskeletal adaptor 1)
- PARD3B (par-3 family cell polarity regulator beta)
- PCDH18 (protocadherin 18)
- PCDHB15 (protocadherin beta 15)
- PDZRN3 (PDZ domain containing ring finger 3)
- PHLDB1 (pleckstrin homology like domain family B member 1)
- PKDCC (protein kinase domain containing, cytoplasmic)
- PLCB4 (phospholipase C beta 4)
- PLOD2 (procollagen-lysine,2-oxoglutarate 5-dioxygenase 2)
- PLSCR4 (phospholipid scramblase 4)
- PRELID2 (PRELI domain containing 2)
- PRICKLE2 (prickle planar cell polarity protein 2)
- PRKD1 (protein kinase D1)
- PRKG1 (protein kinase cGMP-dependent 1)
- PTN (pleiotrophin)
- PTPN21 (protein tyrosine phosphatase non-receptor type 21)
- PTPRD (protein tyrosine phosphatase receptor type D)
- PTPRG (protein tyrosine phosphatase receptor type G)
- RBFOX2 (RNA binding fox-1 homolog 2)
- ROBO1 (roundabout guidance receptor 1)
- RUNX1T1 (RUNX1 partner transcriptional co-repressor 1)
- SEMA6D (semaphorin 6D)
- SFRP1 (secreted frizzled related protein 1)
- SH3D19 (SH3 domain containing 19)
- SLIT2 (slit guidance ligand 2)
- SMARCA1 (SNF2 related chromatin remodeling ATPase 1)
- SULF1 (sulfatase 1)
- TANC1 (tetratricopeptide repeat, ankyrin repeat and coiled-coil containing 1)
- TEAD1 (TEA domain transcription factor 1)
- TJP1 (tight junction protein 1)
- TLN2 (talin 2)
- TMEM47 (transmembrane protein 47)
- TMEM98 (transmembrane protein 98)
- TPM1 (tropomyosin 1)
- TSPAN11 (tetraspanin 11)
- UACA (uveal autoantigen with coiled-coil domains and ankyrin repeats)
- WASF3 (WASP family member 3)
- YAP1 (Yes1 associated transcriptional regulator)
- ZNF423 (zinc finger protein 423)
